Organism: Homo sapiens
Source: Enrichr library PheWeb 2019
Set type: genes mapped to variants associated with a trait
Resource: http://pheweb.sph.umich.edu/

Genes (31):
- ST6GAL2 (ST6 beta-galactoside alpha-2,6-sialyltransferase 2)
- LRAT (lecithin retinol acyltransferase)
- ADCY2 (adenylate cyclase 2)
- KCNA4 (potassium voltage-gated channel subfamily A member 4)
- TSPEAR (thrombospondin type laminin G domain and EAR repeats)
- EEF1A1 (eukaryotic translation elongation factor 1 alpha 1)
- LPCAT1 (lysophosphatidylcholine acyltransferase 1)
- LPP (LIM domain containing preferred translocation partner in lipoma)
- TMPRSS15 (transmembrane serine protease 15)
- SPRED2 (sprouty related EVH1 domain containing 2)
- VCX3B (variable charge X-linked 3B)
- TMEM183A (transmembrane protein 183A)
- DEFB127 (defensin beta 127)
- TMPRSS7 (transmembrane serine protease 7)
- EVC (EvC ciliary complex subunit 1)
- ZNF385B (zinc finger protein 385B)
- ADIPOR1 (adiponectin receptor 1)
- CRMP1 (collapsin response mediator protein 1)
- TCL1A (TCL1 family AKT coactivator A)
- DEFB126 (defensin beta 126)
- SLITRK5 (SLIT and NTRK like family member 5)
- AL450307.1
- SLC17A5 (solute carrier family 17 member 5)
- ARPP21 (cAMP regulated phosphoprotein 21)
- PDXK (pyridoxal kinase)
- TNR (tenascin R)
- ARRB1 (arrestin beta 1)
- FOXP2 (forkhead box P2)
- TPM1 (tropomyosin 1)
- CTPS2 (CTP synthase 2)
- TAFA3 (TAFA chemokine like family member 3)

Gene set: Pulmonary heart disease
